# Char syndrome

Organism: Mus musculus
Source: Rat Genome Database disease ontology annotations
Evidence codes: IAGP association of genotype and phenotype; ISO sequence orthology

A patent ductus arteriosus with facial dysmorphism and abnormal fifth digits.

Genes annotated directly (1):
- Tfap2b (transcription factor AP-2 beta): IAGP from MouseDO; ISO from CTD; ISO from OMIM; 1 more

Identifier: DOID:0060563
Synonyms: CHAR; Patent Ductus Arteriosus With Facial Dysmorphism And Abnormal Fifth Digits
Parent terms: is a patent ductus arteriosus; is a syndrome; is a Multiple Abnormalities
